Organism: Canis lupus familiaris
Source: Gene Ontology annotations
Aspect: biological process
Evidence codes: IEA electronic annotation

Genes annotated directly (1):
- SLIT3 (slit guidance ligand 3): involved in, IEA

GO term: apoptotic process involved in luteolysis
The apoptotic process that contributes to luteolysis.
Identifier: GO:0061364
Synonyms: structural luteolysis
Parent terms: is a apoptotic process involved in development; part of luteolysis
